IQCC (Homo sapiens): relations recorded in curated interaction databases

IQCC interacts with CCHCR1 (IntAct/BioGRID) [PMID 28514442, 32296183, 33961781]; CEP135 (BioGRID) [PMID 34079125]; GARRE1 (BioGRID) [PMID 29395067]; HSF2BP (IntAct/BioGRID) [PMID 32296183]; HSPA5 (IntAct/BioGRID) [PMID 30021884]; KEAP1 (IntAct/BioGRID) [PMID 32296183]; NINL (BioGRID) [PMID 28718761]; PIP (BioGRID) [PMID 33961781]; PROSER3 (IntAct/BioGRID) [PMID 32296183]; SYNE3 (BioGRID) [PMID 34079125]; TNRC6B (BioGRID) [PMID 29395067]; TNRC6C (BioGRID) [PMID 29395067].